Organism: Homo sapiens
Source: Enrichr library DisGeNET
Set type: genes associated with a disease
Resource: https://www.disgenet.org

Genes (12):
ANO10, ATXN1, PEX10, ATXN8, ATXN2, AFG3L2, MFN2, FGF14, TPP1, ATXN3, ATXN8OS, EEF2

Gene set: Dysmetric saccades
